# propanoate transmembrane transport

Organism: Xenopus tropicalis
Source: Gene Ontology annotations
Aspect: biological process
Evidence codes: IBA biological aspect of ancestor; ISS sequence or structural similarity

The directed movement of propionate into, out of or within a cell, or between cells, by means of some agent such as a transporter or pore.

Genes annotated directly (2):
- LOC100488353 (sodium-coupled monocarboxylate transporter 1): involved in, IBA
- slc5a8 (solute carrier family 5 member 8, gene 1): acts upstream of or within, ISS | involved in, IBA

Identifier: GO:0015730
Synonyms: propionate transport
Parent terms: is a short-chain fatty acid transmembrane transport
